GOBP_MORPHOGENESIS_OF_AN_EPITHELIUM
Homo sapiens, MSigDB 2026.2.Hs, GO biological process

morphogenesis of an epithelium

Exact source: GO:0002009

Members (317):
DAG1, HS3ST3B1, NRARP, NOG, NHERF1, GREM1, EDNRA, MMRN2, PDGFA, TACSTD2, MESP1, LBX2, BBS5, SMO, KRT23, KDM2B, SLC39A12, SALL1, KRT32, MTHFR, STAT1, CCDC39, CLASP2, HBEGF, FLG2,
SYNE4, PKHD1, SEMA3E, PAK1, GREB1, STOX1, MTHFD1L, KRT16, IHH, COBL, SIRT6, FOXD1, SEMA4C, DNAAF1, SIX4, TBX2, KRT28, MYC, HES5, KRT33A, ATP7A, GPC3, BMP5, KDR, BMP2,
DLL1, SOX9, CD151, ITGB1, WNT10A, PKD1, TBX18, ARHGAP35, PTCH1, CCDC40, VANGL2, KRT35, MIR15B, OSR1, PLXNB2, RALA, LIF, ZDHHC7, SOX8, NDRG4, BTBD7, TGFB1, CITED1, EPHA2, ENG,
COL5A1, ITGAV, CARMIL2, PKD2, ARHGAP24, SIX2, RHOC, FLRT3, KRT9, BRSK1, SLIT2, COL4A1, CAMSAP3, AJAP1, ADAMTS12, WNT7B, ABL1, RHBDF2, PRKD2, MRTFA, BMP4, TGFBR2, CEP290, GRHL2, WNT5B,
KLK14, BBS4, PIK3CD, BMP7, PRICKLE1, DLC1, MMP2, SPRY1, BBS7, TCAP, TBX20, TIE1, PRKX, KRT36, KDF1, NOTCH4, KRT24, BRSK2, KRT12, AGT, RYR2, MEGF8, GRHL3, CSF1R, FLNA,
TRAF6, SOX10, KRT26, CTSZ, SCRIB, MET, KRT38, PERP, NKD1, MIR21, CD44, KRT15, WDR1, GLI2, SULF1, RNF207, PAX2, LIN7C, DNAAF19, RREB1, MIR221, BCL10, RIPK4, IFT54, KLHL3,
TFAP2A, OPHN1, MDK, ITGB5, WNK4, MEF2C, EGF, TSC2, DEAF1, BSG, FOXN1, INTU, ACVRL1, ITGAX, DSC1, SOX17, TMEM59L, LRG1, FGFR2, DVL1, ACVR1, PDPN, MMP12, IFT122, NPHP3,
MKKS, WNT7A, VASP, RAB10, FGF10, APLNR, TMEFF2, AGTR2, GREB1L, CASR, NKX2-1, CTNND1, FERMT1, ZIC3, KRT20, FERMT2, KRT10, SAPCD2, IRX3, FGF2, ACTB, ADAM17, CEACAM1, PDCD10, GDF2,
KRT27, CDC42, PLET1, IRX1, SOX11, HGF, FGF1, KRT31, SRF, DDR1, FOXP1, BCL2, CELSR1, PLA2G10, LHX1, KRT25, PAX8, NOTCH1, PALS1, WNT16, AIRE, MICAL2, HTN1, HOXB7, YAP1,
KIF26B, IRX2, HES1, RHOA, KRT40, KRT13, FUZ, MYO9A, SH3BP1, MAGED1, NOTCH2, FOXH1, TNC, NPNT, DLL4, KRT71, VCL, NKX2-5, STARD13, VEGFA, CXCL10, TNF, FOXN4, HOXD11, NKX3-1,
WT1, ITGB3, KRT37, CCM2, SFRP2, CTSH, WNT11, TGM3, PAFAH1B1, HAND1, GJA1, STIL, FOLR1, PHLDB2, DLX3, KRT17, SHH, TCF21, PHACTR4, ITGA5, MKS1, EHF, SOX18, WDPCP, LGR4,
KRT14, HOXA11, ACTG1, GATA3, KRT6A, MTOR, TIMELESS, LCN2, TOR1A, DVL2, GATA4, CTNNB1, KRT39, PROX1, KRT33B, PODXL, KRT34, GDNF, HS3ST3A1, MIR16-1, MTSS1, RHOB, LRP2, SKI, CLASP1,
CSNK2B, LMO4, SETDB2, FOXE1, RASIP1, KRT19, FIGNL2, NRP1, ASB2, MTHFD1, RBPJ, MSN, ARHGAP12, SIX1, TGFB2, PTEN, WNT5A
